# palmitoyl-(protein) hydrolase activity

Organism: Arabidopsis thaliana
Source: Gene Ontology annotations
Aspect: molecular function
Evidence codes: IBA biological aspect of ancestor; IDA direct assay; IEA electronic annotation

Catalysis of the reaction: palmitoyl-protein + H2O = palmitate + protein.

Genes annotated directly (5):
- AT1G32190 (alpha/beta-Hydrolases superfamily protein): enables, IEA
- AT1G66900 (alpha/beta-Hydrolases superfamily protein): enables, IDA PMID:34338800
- AT3G60340 (alpha/beta-Hydrolases superfamily protein): enables, IEA
- AT4G31020 (alpha/beta-Hydrolases superfamily protein): enables, IDA PMID:34338800
- WAV2 (alpha/beta-Hydrolases superfamily protein): enables, IDA PMID:34338800; IBA

Identifier: GO:0008474
Synonyms: palmitoyl-protein hydrolase activity; palmitoyl-protein thioesterase activity; palmitoyl-protein thiolesterase activity
Parent terms: is a thiolester hydrolase activity; is a palmitoyl hydrolase activity; is a catalytic activity, acting on a protein
